# DPF2 (double PHD fingers 2) (part 4 of 7)

Organism: Homo sapiens
Source: GTRD 20.06
Method: at least one ChIP-seq meta-cluster of the factor in the promoter, -1000 to +100 bp from the transcription start site

Bound genes, continued:
ENSG00000277527, ENSG00000277542, ENSG00000277577, ENSG00000277599, ENSG00000277602, ENSG00000277653, ENSG00000277718, ENSG00000277752, ENSG00000277755, ENSG00000277782, ENSG00000277830, ENSG00000277867, ENSG00000277941, ENSG00000277981, ENSG00000277986, ENSG00000278013, ENSG00000278020, ENSG00000278041, ENSG00000278045, ENSG00000278050, ENSG00000278077, ENSG00000278104, ENSG00000278144, ENSG00000278200, ENSG00000278324,
ENSG00000278334, ENSG00000278382, ENSG00000278400, ENSG00000278404, ENSG00000278513, ENSG00000278643, ENSG00000278708, ENSG00000278752, ENSG00000278778, ENSG00000278819, ENSG00000278822, ENSG00000278862, ENSG00000278863, ENSG00000278887, ENSG00000278905, ENSG00000278918, ENSG00000278922, ENSG00000278952, ENSG00000278953, ENSG00000278963, ENSG00000278966, ENSG00000278982, ENSG00000278993, ENSG00000278999, ENSG00000279001,
ENSG00000279005, ENSG00000279021, ENSG00000279029, ENSG00000279063, ENSG00000279066, ENSG00000279067, ENSG00000279068, ENSG00000279073, ENSG00000279086, ENSG00000279093, ENSG00000279114, ENSG00000279119, ENSG00000279123, ENSG00000279126, ENSG00000279140, ENSG00000279144, ENSG00000279148, ENSG00000279161, ENSG00000279164, ENSG00000279166, ENSG00000279174, ENSG00000279180, ENSG00000279198, ENSG00000279212, ENSG00000279227,
ENSG00000279229, ENSG00000279243, ENSG00000279253, ENSG00000279259, ENSG00000279268, ENSG00000279275, ENSG00000279283, ENSG00000279300, ENSG00000279306, ENSG00000279320, ENSG00000279322, ENSG00000279334, ENSG00000279340, ENSG00000279344, ENSG00000279356, ENSG00000279362, ENSG00000279368, ENSG00000279369, ENSG00000279393, ENSG00000279396, ENSG00000279407, ENSG00000279409, ENSG00000279412, ENSG00000279422, ENSG00000279430,
ENSG00000279431, ENSG00000279441, ENSG00000279450, ENSG00000279459, ENSG00000279489, ENSG00000279491, ENSG00000279520, ENSG00000279539, ENSG00000279565, ENSG00000279575, ENSG00000279576, ENSG00000279581, ENSG00000279584, ENSG00000279587, ENSG00000279591, ENSG00000279601, ENSG00000279605, ENSG00000279609, ENSG00000279613, ENSG00000279619, ENSG00000279620, ENSG00000279631, ENSG00000279656, ENSG00000279672, ENSG00000279689,
ENSG00000279691, ENSG00000279699, ENSG00000279708, ENSG00000279713, ENSG00000279719, ENSG00000279742, ENSG00000279744, ENSG00000279748, ENSG00000279752, ENSG00000279753, ENSG00000279758, ENSG00000279766, ENSG00000279767, ENSG00000279768, ENSG00000279775, ENSG00000279781, ENSG00000279796, ENSG00000279799, ENSG00000279821, ENSG00000279825, ENSG00000279827, ENSG00000279840, ENSG00000279841, ENSG00000279859, ENSG00000279865,
ENSG00000279877, ENSG00000279879, ENSG00000279886, ENSG00000279901, ENSG00000279907, ENSG00000279925, ENSG00000279939, ENSG00000279977, ENSG00000279982, ENSG00000279988, ENSG00000280002, ENSG00000280014, ENSG00000280046, ENSG00000280053, ENSG00000280073, ENSG00000280104, ENSG00000280129, ENSG00000280134, ENSG00000280138, ENSG00000280139, ENSG00000280155, ENSG00000280157, ENSG00000280161, ENSG00000280166, ENSG00000280167,
ENSG00000280177, ENSG00000280186, ENSG00000280187, ENSG00000280194, ENSG00000280198, ENSG00000280205, ENSG00000280211, ENSG00000280212, ENSG00000280215, ENSG00000280217, ENSG00000280220, ENSG00000280221, ENSG00000280233, ENSG00000280247, ENSG00000280252, ENSG00000280265, ENSG00000280277, ENSG00000280295, ENSG00000280302, ENSG00000280303, ENSG00000280304, ENSG00000280308, ENSG00000280311, ENSG00000280326, ENSG00000280329,
ENSG00000280331, ENSG00000280347, ENSG00000280351, ENSG00000280354, ENSG00000280359, ENSG00000280365, ENSG00000280388, ENSG00000280399, ENSG00000280400, ENSG00000280403, ENSG00000280417, ENSG00000280422, ENSG00000280426, ENSG00000280440, ENSG00000280530, ENSG00000280571, ENSG00000280607, ENSG00000280671, ENSG00000280717, ENSG00000280734, ENSG00000280778, ENSG00000280852, ENSG00000280890, ENSG00000280893, ENSG00000280916,
ENSG00000280968, ENSG00000280987, ENSG00000281010, ENSG00000281039, ENSG00000281162, ENSG00000281311, ENSG00000281348, ENSG00000281501, ENSG00000281571, ENSG00000281620, ENSG00000281676, ENSG00000281741, ENSG00000281760, ENSG00000281769, ENSG00000281808, ENSG00000281873, ENSG00000281937, ENSG00000281938, ENSG00000281974, ENSG00000282024, ENSG00000282206, ENSG00000282508, ENSG00000282527, ENSG00000282682, ENSG00000282827,
ENSG00000282836, ENSG00000282840, ENSG00000282870, ENSG00000282933, ENSG00000282988, ENSG00000282995, ENSG00000282996, ENSG00000283064, ENSG00000283117, ENSG00000283143, ENSG00000283147, ENSG00000283151, ENSG00000283155, ENSG00000283156, ENSG00000283179, ENSG00000283187, ENSG00000283189, ENSG00000283196, ENSG00000283201, ENSG00000283208, ENSG00000283224, ENSG00000283233, ENSG00000283234, ENSG00000283263, ENSG00000283265,
ENSG00000283273, ENSG00000283299, ENSG00000283321, ENSG00000283332, ENSG00000283352, ENSG00000283390, ENSG00000283411, ENSG00000283422, ENSG00000283440, ENSG00000283485, ENSG00000283515, ENSG00000283528, ENSG00000283549, ENSG00000283553, ENSG00000283563, ENSG00000283580, ENSG00000283590, ENSG00000283619, ENSG00000283623, ENSG00000283635, ENSG00000283657, ENSG00000283669, ENTPD1-AS1, ENTPD2, ENTPD3-AS1,
ENTPD4, ENTPD5, ENTPD6, ENTPD7, ENTPD8, ENTR1, ENTREP2, ENTREP3, ENY2, EOGT, EOLA1, EOLA1-DT, EOLA2, EOLA2-DT, EOMES, EP300, EP300-AS1, EP400, EP400P1, EPAS1, EPB41, EPB41L1, EPB41L2, EPB41L3, EPB41L4A,
EPB41L4B, EPB41L5, EPB42, EPC1, EPC1-AS1, EPC2, EPCAM, EPCIP-AS1, EPDR1, EPG5, EPHA1, EPHA1-AS1, EPHA10, EPHA2, EPHA4, EPHA5, EPHA5-AS1, EPHA7, EPHB1, EPHB2, EPHB3, EPHB4, EPHB6, EPHX1, EPHX3,
EPIC1, EPM2A, EPM2A-DT, EPM2AIP1, EPN1, EPN2, EPN2-AS1, EPN3, EPOR, EPRS1, EPS15, EPS15-AS1, EPS15L1, EPS8, EPS8L1, EPS8L2, EPSTI1, ERAL1, ERAP1, ERAP2, ERBB2, ERBB3, ERBB4, ERBIN, ERC1,
ERC2, ERCC1, ERCC2, ERCC4, ERCC5, ERCC6, ERCC6L, ERCC6L2, ERCC6L2-AS1, ERF, ERFE, ERG28, ERGIC1, ERGIC2, ERGIC3, ERH, ERI1, ERI2, ERI3, ERICH1, ERICH6, ERICH6-AS1, ERLEC1, ERLIN1, ERLIN2,
ERLN, ERMAP, ERMARD, ERMP1, ERN1, ERN2, ERO1A, ERO1B, ERP29, ERP44, ERRFI1, ERVE-5, ERVFRD-1, ERVK3-1, ERVW-1, ESAM, ESAM-AS1, ESCO1, ESCO2, ESD, ESF1, ESPL1, ESPN, ESPNL, ESR1,
ESR2, ESRP1, ESRP2, ESRRA, ESRRB, ESS2, ESYT1, ESYT2, ETAA1, ETF1, ETFA, ETFB, ETFBKMT, ETFDH, ETFRF1, ETHE1, ETNK1, ETNK1-DT, ETNK2, ETNPPL, ETS1, ETS2, ETV1, ETV2, ETV3,
ETV3L, ETV4, ETV5, ETV6, EVA1A-AS, EVA1B, EVA1C, EVC, EVI2A, EVI2B, EVI5, EVI5L, EVL, EVPL, EVPLL, EWSAT1, EWSR1, EXD1, EXD2, EXD3, EXO1, EXO5, EXOC1, EXOC2, EXOC3,
EXOC3L1, EXOC3L4, EXOC4, EXOC5, EXOC6, EXOC6B, EXOC7, EXOG, EXOSC1, EXOSC10, EXOSC3, EXOSC4, EXOSC6, EXOSC7, EXOSC8, EXOSC9, EXT1, EXT2, EXTL1, EXTL2, EXTL3, EXTL3-AS1, EYA3, EYS, EZH1,
EZH2, EZR, EZR-AS1, F12, F13A1, F2R, F2RL3, F3, F5, F8, FA2H, FAABTP, FAAH, FAAP100, FAAP20, FAAP24, FABP3, FABP5, FABP5P3, FABP5P5, FADD, FADS1, FADS2, FADS3, FAF1,
FAF2, FAH, FAHD1, FAIM, FALEC, FAM107A, FAM107B, FAM110A, FAM111A, FAM111A-DT, FAM114A1, FAM114A2, FAM117A, FAM117B, FAM120A, FAM120AOS, FAM120B, FAM120C, FAM124A, FAM124B, FAM131A, FAM131B, FAM131B-AS2, FAM131C, FAM133B,
FAM135A, FAM13A, FAM13B, FAM149B1, FAM149DP, FAM151B, FAM151B-DT, FAM156A, FAM157A, FAM161B, FAM162A, FAM162B, FAM167A, FAM167B, FAM168A, FAM168B, FAM169A, FAM169BP, FAM171A1, FAM171A2, FAM171B, FAM174B, FAM174C, FAM177B, FAM178B,
FAM184A, FAM187A, FAM193A, FAM193B, FAM199X, FAM204A, FAM20A, FAM20B, FAM20C, FAM216A, FAM216B, FAM217B, FAM218A, FAM219A, FAM219B, FAM21EP, FAM220A, FAM221A, FAM221B, FAM222A, FAM222A-AS1, FAM222B, FAM227A, FAM227B, FAM228B,
FAM229A, FAM234A, FAM234B, FAM240B, FAM241A, FAM241B, FAM24B, FAM3A, FAM3C, FAM3D, FAM43A, FAM47E, FAM47E-STBD1, FAM50B, FAM53A, FAM53B, FAM66C, FAM76A, FAM76B, FAM78A, FAM78B, FAM81A, FAM81B, FAM86B1, FAM86B3P,
FAM86C1P, FAM86DP, FAM86EP, FAM86FP, FAM86GP, FAM86JP, FAM87B, FAM88B, FAM89A, FAM89B, FAM8A1, FAM91A1, FAN1, FANCA, FANCB, FANCD2, FANCD2OS, FANCE, FANCG, FANCI, FANCL, FANCM, FANK1, FANK1-AS1, FAR1,
FAR2, FAR2-AS1, FARP1, FARP2, FARS2-AS2, FARSA, FAS, FASLG, FASN, FASTK, FASTKD1, FASTKD2, FASTKD3, FASTKD4, FASTKD5, FAT1, FAT2, FAU, FAUP4, FAXDC2, FBF1, FBH1, FBL, FBLN1, FBN1,
FBN1-DT, FBN3, FBP1, FBRS, FBRSL1, FBXL12, FBXL13, FBXL14, FBXL16, FBXL17, FBXL18, FBXL19, FBXL19-AS1, FBXL2, FBXL20, FBXL3, FBXL4, FBXL5, FBXL6, FBXL7, FBXL8, FBXL9P, FBXO10, FBXO11, FBXO15,
FBXO16, FBXO17, FBXO21, FBXO22, FBXO24, FBXO25, FBXO27, FBXO28, FBXO30, FBXO31, FBXO32, FBXO33, FBXO34, FBXO34-AS1, FBXO36, FBXO38, FBXO4, FBXO41, FBXO42, FBXO43, FBXO44, FBXO45, FBXO46, FBXO48, FBXO5,
FBXO6, FBXO7, FBXO8, FBXO9, FBXW11, FBXW2, FBXW4, FBXW5, FBXW7, FBXW8, FBXW9, FCAMR, FCER1G, FCER2, FCGR1A, FCGR1BP, FCGR1CP, FCGR2A, FCGR3A, FCGRT, FCHO1, FCHO2, FCHSD2, FCMR, FCN1,
FCRL1, FCRL2, FCRL4, FCRL5, FCRL6, FCRLA, FCRLB, FCSK, FDFT1, FDPS, FDPSP7, FDX1, FDX2, FDXACB1, FDXR, FECH, FEM1A, FEM1B, FEM1C, FEN1, FER, FER1L4, FER1L6-AS1, FERMT1, FERMT2,
FERMT3, FERRY3, FES, FEV, FEZ2, FFAR2, FFAR3, FFAR4, FGD2, FGD3, FGD4, FGD5, FGD5-AS1, FGD6, FGF1, FGF14, FGF14-AS2, FGF14-IT1, FGF18, FGF2, FGF21, FGF22, FGF5, FGF7, FGF8,
FGF9, FGFBP2, FGFBP3, FGFBP3-AS1, FGFR1, FGFR1OP2, FGFR2, FGFR3, FGFR3P6, FGFR4, FGFRL1, FGGY, FGL1, FGL2, FGR, FHAD1, FHAD1-AS1, FHIP1A, FHIP1A-DT, FHIP1B, FHIP2A, FHIP2B, FHIT, FHL1, FHL1P1,
FHL2, FHL3, FIBCD1, FIBP, FICD, FIG4, FIGNL1, FIGNL2-DT, FILIP1, FILIP1L, FIRRE, FIRRM, FIS1, FITM2, FIZ1, FJX1, FKBP10, FKBP14, FKBP15, FKBP1A, FKBP1B, FKBP2, FKBP3, FKBP4, FKBP5,
FKBP7, FKBP8, FKBP9, FKRP, FKTN, FKTN-AS1, FLACC1, FLAD1, FLCN, FLG-AS1, FLI1, FLII, FLJ13224, FLJ30679, FLJ33534, FLJ38576, FLJ46284, FLNA, FLNB, FLNB-AS1, FLNC, FLNC-AS1, FLOT1, FLOT2, FLT1,
FLT1P1, FLT3, FLT3LG, FLT4, FLVCR1, FLVCR1-DT, FLVCR2, FLYWCH1, FLYWCH2, FMC1, FMC1-LUC7L2, FMN1, FMN2, FMNL1, FMNL2, FMNL3, FMO4, FMO5, FMR1, FMR1-AS1, FN1, FN3K, FN3KRP, FNBP1, FNBP1L,
FNBP4, FNDC1, FNDC11, FNDC3A, FNDC3B, FNDC5, FNDC7, FNIP1, FNIP2, FNTA, FNTB, FO704657.1, FOCAD, FOCAD-AS1, FOLR1, FOLR1-AS1, FOLR2, FOLR3, FOS, FOSB, FOSL1, FOSL2, FOXA1, FOXC1, FOXD1,
FOXD3, FOXD3-AS1, FOXF2, FOXF2-DT, FOXG1, FOXH1, FOXJ2, FOXJ3, FOXK1, FOXK2, FOXL1, FOXM1, FOXN2, FOXN3, FOXN3-AS1, FOXO1, FOXO3, FOXO4, FOXP1, FOXP2, FOXP4, FOXP4-AS1, FOXRED1, FOXRED2, FPGS,
FPGT, FPGT-TNNI3K, FPR1, FPR2, FRA10AC1, FRAS1, FRAT1, FRAT2, FREM2, FRG1, FRG1-DT, FRG1BP, FRG1CP, FRG1HP, FRMD4A, FRMD4B, FRMD5, FRMD6, FRMD6-AS1, FRMPD1, FRS2, FRS3, FRY, FRYL, FSAF1,
FSCN1, FSCN3, FSD1, FSD1L, FSD2, FSIP1, FSIP2, FST, FSTL3, FSTL4, FSTL5, FTCD, FTH1, FTL, FTLP10, FTO, FTSJ1, FTSJ3, FTX, FUBP1, FUBP3, FUCA1, FUCA2, FUNDC1, FUNDC2,
FUOM, FURIN, FUS, FUT1, FUT3, FUT5, FUT6, FUT8, FUZ, FXN, FXNP2, FXR1, FXR2, FXYD1, FXYD2, FXYD5, FXYD6, FXYD6-AS1, FXYD6-FXYD2, FXYD7, FYB1, FYN, FYRD1, FYTTD1, FZD1,
FZD2, FZD4, FZD4-DT, FZD5, FZD6, FZD7, FZD8, FZD9, FZR1, G2E3, G2E3-AS1, G3BP1, G3BP2, G6PC3, G6PD, GAA, GAB1, GAB2, GAB3, GABARAP, GABARAPL1, GABARAPL2, GABBR1, GABBR2, GABPB1,
GABPB2, GABRB3, GABRE, GABRP, GABRR1, GABRR2, GAD1, GADD45A, GADD45B, GADD45G, GADD45GIP1, GAK, GAL3ST4, GALC, GALE, GALK1, GALK2, GALM, GALNS, GALNT1, GALNT10, GALNT11, GALNT12, GALNT16, GALNT17,
GALNT18, GALNT2, GALNT4, GALNT7, GALNT7-DT, GALNT9, GALNTL5, GALT, GAN, GANAB, GANC, GAPDH, GAPDHP22, GAPLINC, GAPT, GAPVD1, GAR1, GAR1-DT, GAREM1, GAREM2, GARIN1B, GARIN3P1, GARIN5A, GARNL3, GARS1,
GART, GAS1RR, GAS2, GAS2L1, GAS2L2, GAS2L3, GAS5, GAS6, GAS6-DT, GAS7, GASK1B-AS1, GATA1, GATA2, GATA3, GATA3-AS1, GATA6, GATA6-AS1, GATAD1, GATAD2A, GATAD2B, GATB, GATC, GATD1, GATD1-DT, GATM,
GBA1, GBA1LP, GBA2, GBE1, GBGT1, GBP1P1, GBP2, GBP3, GBP5, GBX1, GCA, GCAT, GCAWKR, GCC1, GCC2, GCC2-AS1, GCFC2, GCHFR, GCK, GCKR, GCLC, GCLM, GCN1, GCNT1, GCNT2,
GCNT2P1, GCNT3, GCOM1, GCSAM, GCSAML, GCSH, GDAP1, GDE1, GDF11, GDF15, GDF2, GDF5, GDF6, GDF9, GDI1, GDI2, GDPD1, GDPD3, GDPD5, GDPGP1, GEM, GEMIN2, GEMIN4, GEMIN5, GEMIN6,
GEMIN7, GEMIN8, GET1, GET3, GET4, GFAP, GFER, GFI1, GFI1B, GFM1, GFM2, GFOD1, GFOD2, GFOD3P, GFPT1, GFPT2, GFRA2, GFRA3, GFUS, GFY, GGA1, GGA2, GGA3, GGACT, GGCT,
GGCTP1, GGCX, GGH, GGNBP2, GGPS1, GGT1, GGT5, GGT7, GH1, GH2, GHDC, GHET1, GHRHR, GHRL, GHRLOS, GID8, GIGYF1, GIGYF2, GIHCG, GIMAP1, GIMAP1-GIMAP5, GIMAP4, GIMAP5, GIMAP6, GIMD1,
GIN1, GINM1, GINS1, GINS2, GINS3, GINS4, GIPC1, GIPC2, GIPC3, GIPR, GIRGL, GIT1, GIT2, GJA3, GJB3, GJC1, GJC2, GJC3, GK, GK5, GKAP1, GLB1, GLB1L, GLB1L2, GLCCI1,
GLCE, GLDC, GLG1, GLI1, GLI2, GLI3, GLI4, GLIDR, GLIPR1, GLIPR1L1, GLIPR1L2, GLIPR2, GLIS1, GLIS2, GLIS2-AS1, GLIS3, GLIS3-AS1, GLMN, GLMP, GLO1, GLOD4, GLRA1, GLRX, GLRX2, GLRX3,
GLRX5, GLS, GLS2, GLT8D1, GLT8D2, GLTP, GLUD1, GLUD1P2, GLUD1P3, GLUL, GLYATL1-AS1, GLYCTK, GLYR1, GM2A, GMCL1, GMDS, GMDS-DT, GMEB1, GMEB2, GMFB, GMFG, GMPPA, GMPPB, GMPR, GMPR2,
GMPS, GNA11, GNA12, GNA13, GNA14-AS1, GNA15, GNA15-DT, GNAI1, GNAI2, GNAI3, GNAL, GNAO1, GNAQ, GNAS, GNAS-AS1, GNAT1, GNAZ, GNB1, GNB1-DT, GNB1L, GNB2, GNB4, GNB5, GNE, GNG10,
GNG11, GNG12-AS1, GNG2, GNG4, GNG5, GNG7, GNGT1, GNGT2, GNL1, GNL2, GNL3, GNL3L, GNLY, GNPAT, GNPDA1, GNPDA2, GNPNAT1, GNPTAB, GNPTG, GNS, GOLGA1, GOLGA2, GOLGA3, GOLGA4, GOLGA4-AS1,
GOLGA5, GOLGA7, GOLGA7B, GOLGA7B-DT, GOLGA8B, GOLGA8M, GOLIM4, GOLM1, GOLM2, GOLPH3, GOLPH3L, GOLT1A, GOLT1B, GON4L, GON7, GOPC, GORAB, GORAB-AS1, GORASP1, GORASP2, GOSR1, GOSR2, GOT1, GOT1-DT, GOT2,
GP6, GP9, GPA33, GPAA1, GPALPP1, GPAM, GPANK1, GPAT3, GPAT4, GPATCH11, GPATCH2, GPATCH2L, GPATCH3, GPATCH4, GPATCH8, GPBAR1, GPBP1, GPBP1L1, GPC1, GPC1-AS1, GPC2, GPC4, GPC6, GPCPD1, GPD1L,
GPD2, GPER1, GPHN, GPHRA, GPHRB, GPI, GPIHBP1, GPKOW, GPLD1, GPN1, GPN2, GPN3, GPNMB, GPR107, GPR108, GPR132, GPR137, GPR137B, GPR137C, GPR141, GPR146, GPR153, GPR155, GPR156, GPR157,
GPR158, GPR160, GPR161, GPR162, GPR17, GPR176, GPR176-DT, GPR18, GPR180, GPR183, GPR19, GPR199P, GPR20, GPR3, GPR33, GPR34, GPR35, GPR37, GPR37L1, GPR39, GPR4, GPR55, GPR6, GPR62, GPR65,
GPR68, GPR78, GPR82, GPR84, GPR85, GPRACR, GPRC5A, GPRC5B, GPRC5C, GPRC5D-AS1, GPRIN1, GPRIN2, GPS1, GPS2, GPSM1, GPSM2, GPSM3, GPT2, GPX1, GPX4, GPX8, GRAMD1A, GRAMD1B, GRAMD1C, GRAMD2B,
GRAMD4, GRAP2, GRB10, GRB2, GREB1, GREB1L, GREB1L-DT, GRHL2, GRHL2-DT, GRHL3, GRHPR, GRIA2, GRID1, GRID2, GRID2IP, GRIFIN, GRIK1-AS3, GRIK3, GRIK4, GRIN1, GRIN2A, GRIN2C, GRIN2D, GRIN3B, GRINA,
GRIP1, GRIPAP1, GRK2, GRK3, GRK3-AS1, GRK4, GRK5, GRK6, GRM1, GRM2, GRM7, GRM8, GRN, GRPEL1, GRPEL2, GRPR, GRSF1, GRTP1, GRWD1, GS1-24F4.2, GSAP, GSDMA, GSDMB, GSDMC, GSDMD,
GSDME, GSE1, GSE1-AS1, GSEC, GSG1, GSK3A, GSK3B, GSK3B-DT, GSN, GSN-AS1, GSPT1, GSPT2, GSR, GSTA4, GSTCD, GSTK1, GSTM1, GSTM2, GSTM4, GSTO1, GSTO2, GSTO3P, GSTP1, GSTZ1, GTF2A1,
GTF2A1-AS1, GTF2A2, GTF2B, GTF2E2, GTF2F1, GTF2F2, GTF2H1, GTF2H2C, GTF2H3, GTF2H4, GTF2I, GTF2IP12, GTF2IP4, GTF2IRD1, GTF2IRD1P1, GTF2IRD2P1, GTF3A, GTF3C1, GTF3C2, GTF3C2-AS2, GTF3C3, GTF3C4, GTF3C5, GTF3C6, GTPBP1,
GTPBP2, GTPBP3, GTPBP4, GTPBP6, GTPBP8, GTSE1, GTSE1-DT, GTSF1, GTSF1L, GUCA1B, GUCD1, GUCY1A2, GUCY1B1, GUCY1B2, GUCY2D, GUF1, GUK1, GULP1, GUSB, GUSBP1, GUSBP11, GUSBP12, GUSBP2, GVQW3, GXYLT1,
GXYLT2, GYG1, GYPA, GYPB, GYPC, GYPE, GYS1, GZF1, GZMA, GZMK, GZMM, H1-0, H1-1, H1-2, H1-4, H1-5, H1-9P, H2AC11, H2AC12, H2AC14, H2AC15, H2AC17, H2AC20, H2AC21, H2AC25,
H2AC4, H2AC6, H2AC7, H2AC8, H2AX, H2AZ1, H2AZ2, H2AZ2-DT, H2BC11, H2BC12, H2BC15, H2BC17, H2BC18, H2BC20P, H2BC21, H2BC26, H2BC4, H2BC5, H2BC6, H2BC7, H2BC8, H3-3A, H3-3B, H3C1, H3C11,
H3C12, H3C13, H3C4, H3C6, H3C9P, H3P1, H3P11, H3P20, H3P3, H3P36, H4C1, H4C11, H4C12, H4C13, H4C16, H4C2, H4C3, H4C4, H4C5, H4C6, H4C7, H4C8, H6PD, HAAO, HABP4,
HACD1, HACD2, HACD3, HACD4, HACE1, HACL1, HACL2, HADH, HADHA, HADHB, HAGH, HAGHL, HAGLR, HAL, HAMP, HAP1, HAPLN1, HAPSTR1, HAR1B, HARBI1, HARS1, HARS2, HAS2, HAS2-AS1, HASPIN,
HAT1, HAUS2, HAUS3, HAUS4, HAUS5, HAUS5-DT, HAUS6, HAUS7, HAUS8, HAVCR1, HAVCR2, HAX1, HBB, HBD, HBEGF, HBG2, HBP1, HBQ1, HBS1L, HCAR2, HCAR3, HCCS, HCCS-DT, HCFC1, HCFC1-AS1,
HCFC1R1, HCFC2, HCG11, HCG15, HCG18, HCG20, HCG25, HCG27, HCG9, HCK, HCLS1, HCN3, HCP5, HCRT, HCST, HDAC1, HDAC10, HDAC11, HDAC11-AS1, HDAC2, HDAC3, HDAC4, HDAC4-AS1, HDAC5, HDAC6,
HDAC7, HDAC8, HDAC9, HDDC2, HDDC3, HDGF, HDGFL2, HDGFL3, HDHD2, HDHD5, HDHD5-AS1, HDIP1, HDLBP, HEATR1, HEATR5A, HEATR5A-DT, HEATR6, HEBP1, HEBP2, HECA, HECTD1, HECTD2, HECTD3, HECTD4, HECW1,
HECW1-IT1, HECW2, HECW2-AS1, HEG1, HELB, HELLS, HELQ, HELZ, HELZ2, HEMGN, HEMK1, HENMT1, HEPH, HEPHL1, HERC1, HERC2, HERC2P2, HERC2P3, HERC3, HERC4, HERC5, HERC6, HERPUD1, HERPUD2, HERPUD2-AS1,
HES1, HES2, HES4, HES6, HESX1, HEXA, HEXA-AS1, HEXB, HEXD, HEXIM1, HEXIM2, HEY1, HEY2, HEY2-AS1, HEYL, HFE, HGD, HGF, HGFAC, HGH1, HGS, HGSNAT, HHAT, HHATL, HHATL-AS1,
HHEX, HHIPL2, HHLA2, HIBADH, HIBCH, HIC1, HID1, HIF1A, HIF1A-AS3, HIF1AN, HIGD1A, HIGD2A, HIGD2B, HIKESHI, HILPDA, HILPDA-AS1, HINFP, HINT1, HINT2, HINT3, HIP1, HIP1R, HIPK1, HIPK1-AS1, HIPK2,
HIPK3, HIRA, HIRIP3, HIST1H3B, HIVEP1, HIVEP2, HIVEP3, HJURP, HK1, HK3, HKDC1, HLA-A, HLA-B, HLA-C, HLA-DMA, HLA-DMB, HLA-DOA, HLA-E, HLA-F, HLA-G, HLA-K, HLA-V, HLCS, HLCS-AS1, HLTF,
HLTF-AS1, HLX, HLX-AS1, HM13, HM13-AS1, HM13-IT1, HMBOX1, HMBS, HMCES, HMCN1, HMCN2, HMG20A, HMG20B, HMGA1, HMGA2, HMGA2-AS1, HMGB1, HMGB1P35, HMGB1P7, HMGB2, HMGB3P18, HMGB3P27, HMGB3P4, HMGCL, HMGCR,
HMGCS1, HMGN1, HMGN1P13, HMGN1P15, HMGN1P32, HMGN1P33, HMGN2, HMGN3-AS1, HMGN4, HMGN5, HMGXB3, HMGXB4, HMOX1, HMOX2, HMX3, HNF1B, HNF4A, HNF4A-AS1, HNF4G, HNMT, HNRNPA0, HNRNPA1, HNRNPA1P49, HNRNPA1P70, HNRNPA2B1,
HNRNPA3, HNRNPA3P16, HNRNPAB, HNRNPC, HNRNPD, HNRNPDL, HNRNPF, HNRNPH1, HNRNPH3, HNRNPK, HNRNPL, HNRNPLL, HNRNPM, HNRNPR, HNRNPU, HNRNPUL1, HNRNPUL2, HNRNPUL2-BSCL2, HOMER1, HOMER2, HOMER3, HOMEZ, HOOK2, HOTAIR, HOTAIRM1,
HOXA1, HOXA10, HOXA10-HOXA9, HOXA11, HOXA11-AS, HOXA13, HOXA3, HOXA4, HOXA5, HOXA6, HOXA7, HOXA9, HOXB-AS1, HOXB-AS3, HOXB2, HOXB3, HOXB5, HOXB7, HOXB9, HOXC-AS1, HOXC-AS2, HOXC10, HOXC4, HOXC5, HOXC6,
HOXC9, HOXD1, HOXD8, HOXD9, HP, HP1BP3, HPCAL1, HPCAL4, HPD, HPF1, HPGD, HPN, HPRT1, HPS1, HPS3, HPS4, HPS5, HPS6, HPSE, HPX, HR, HRAS, HRC, HRCT1, HRH1,
HRH2, HRK, HROB, HS1BP3, HS1BP3-IT1, HS2ST1, HS3ST2, HS3ST3A1, HS3ST3B1, HS3ST4, HS6ST1, HS6ST2, HS6ST3, HSBP1, HSBP1L1, HSCB, HSD11B1, HSD11B1L, HSD11B2, HSD17B1, HSD17B1-AS1, HSD17B10, HSD17B11, HSD17B12, HSD17B14,
HSD17B3, HSD17B4, HSD17B6, HSD17B7, HSD17B7P2, HSD17B8, HSD3B7, HSD52, HSDL1, HSDL2, HSF1, HSF2BP, HSF4, HSH2D, HSP90AA1, HSP90AB1, HSP90AB3P, HSP90B1, HSPA1A, HSPA1B, HSPA1L, HSPA2, HSPA2-AS1, HSPA4, HSPA4L,
HSPA5, HSPA5-DT, HSPA6, HSPA8, HSPA9, HSPB1, HSPB2, HSPB2-C11orf52, HSPB3, HSPB6, HSPB8, HSPB9, HSPBAP1, HSPBP1, HSPD1, HSPE1, HSPE1-MOB4, HSPG2, HSPH1, HTATIP2, HTATSF1, HTD2, HTR1A, HTR5A, HTR7,
HTR7P1, HTRA2, HTT, HTT-AS, HUS1, HVCN1, HYAL2, HYAL3, HYCC1, HYCC2, HYKK, HYLS1, HYMAI, HYOU1, HYPK, IAH1, IARS1, IARS2, IBA57, IBA57-DT, IBTK, ICA1L, ICAM1, ICAM2, ICAM3,
ICAM4, ICAM4-AS1, ICAM5, ICE1, ICE2, ICMT, ICMT-DT, ID1, ID2, ID2-AS1, ID3, IDE, IDH1, IDH1-AS1, IDH2, IDH3A, IDH3B, IDH3G, IDNK, IDO1, IDS, IDUA, IER2, IER3, IER3IP1,
IER5, IER5L, IFFO1, IFFO2, IFI16, IFI27, IFI27L1, IFI27L2, IFI30, IFI35, IFI6, IFIH1, IFIT1, IFIT2, IFIT3, IFIT5, IFITM1, IFITM2, IFITM3, IFNA14, IFNA2, IFNAR1, IFNAR2, IFNAR2-IL10RB, IFNB1,
IFNGR1, IFNGR2, IFRD1, IFRD2, IFT122, IFT140, IFT172, IFT20, IFT25, IFT27, IFT38, IFT43, IFT46, IFT52, IFT54, IFT56, IFT57, IFT70A, IFT74, IFT74-AS1, IFT80, IFT81, IFT88, IFTAP, IGBP1,
IGDCC3, IGDCC4, IGF1, IGF1R, IGF2BP1, IGF2BP2, IGF2BP3, IGF2R, IGFBP3, IGFBP4, IGFBP6, IGFBP7, IGFL2, IGFL2-AS1, IGFL3, IGFL4, IGFLR1, IGHD7-27, IGHJ1, IGHJ2, IGHJ2P, IGHJ3, IGHMBP2, IGKC, IGKV2-30,
IGKV6D-41, IGLJ5, IGLV1-51, IGLV11-55, IGLV3-10, IGLV3-19, IGLV3-22, IGLV3-32, IGLV3-7, IGLV3-9, IGLV6-57, IGLV7-46, IGLVI-68, IGSF1, IGSF11, IGSF23, IGSF3, IGSF6, IGSF8, IGSF9, IGSF9B, IK, IKBIP, IKBKB, IKBKB-DT,
IKBKE, IKBKG, IKZF1, IKZF2, IKZF4, IL10, IL10RA, IL10RB, IL11, IL11RA, IL12A, IL12A-AS1, IL12B, IL12RB1, IL13RA1, IL15RA, IL16, IL17B, IL17D, IL17RA, IL17RC, IL17RD, IL17RE, IL18BP, IL18R1,
IL18RAP, IL19, IL1A, IL1B, IL1R1, IL1R2, IL1RAP, IL1RN, IL20, IL20RB, IL21R, IL23A, IL27RA, IL2RB, IL31RA, IL32, IL34, IL3RA, IL40, IL4I1, IL4R, IL5, IL5RA, IL6, IL6-AS1,
IL6R, IL6R-AS1, IL6ST, IL6ST-DT, IL7R, IL9R, ILDR2, ILF2, ILF3, ILF3-DT, ILK, ILRUN, ILRUN-AS1, IMMP1L, IMMP2L, IMMT, IMP3, IMPA1, IMPA2, IMPACT, IMPDH1, IMPDH2, INAFM1, INAFM2, INAVA,
INCA1, INCENP, INF2, ING1, ING2, ING2-DT, ING3, ING4, ING5, INHA, INHBA, INHBA-AS1, INHBE, INIP, INKA1, INKA2, INO80, INO80B, INO80B-WBP1, INO80C, INO80D, INO80E, INPP1, INPP4A, INPP4B,
INPP5A, INPP5B, INPP5D, INPP5E, INPP5F, INPP5J, INPP5K, INPPL1, INSIG1, INSIG1-DT, INSIG2, INSM2, INSR, INSYN2A, INTS1, INTS10, INTS11, INTS12, INTS13, INTS14, INTS15, INTS2, INTS3, INTS4, INTS5,
INTS6, INTS6-AS1, INTS6L, INTS6L-AS1, INTS7, INTS8, INTS9, INTU, INVS, IP6K1, IP6K2, IPCEF1, IPMK, IPO11, IPO13, IPO4, IPO5, IPO7, IPO8, IPO9, IPO9-AS1, IPPK, IQANK1, IQCC, IQCE,
IQCF2, IQCH, IQCH-AS1, IQCK, IQCM, IQCN, IQGAP1, IQGAP2, IQGAP2-AS1, IQSEC1, IQSEC2, IQSEC3, IQUB, IRAG1-AS1, IRAG2, IRAK1, IRAK1BP1, IRAK2, IRAK3, IRAK4, IREB2, IRF1, IRF2, IRF2-DT, IRF2BP1,
IRF2BP2, IRF2BPL, IRF3, IRF4, IRF5, IRF6, IRF7, IRF8, IRF9, IRGM, IRGQ, IRS2, IRX3, IRX4, IRX5, ISCA1, ISCA2, ISCU, ISG15, ISG20, ISG20L2, ISL1, ISL1-DT, ISL2, ISLR2,
ISM1, ISOC1, ISOC2, IST1, ISY1, ISY1-RAB43, ISYNA1, ITFG1, ITFG2, ITFG2-AS1, ITGA10, ITGA11, ITGA2B, ITGA3, ITGA4, ITGA5, ITGA6, ITGA7, ITGA9, ITGA9-AS1, ITGAD, ITGAE, ITGAL, ITGAM, ITGAV,
ITGAX, ITGB1, ITGB1-DT, ITGB1BP1, ITGB1BP2, ITGB2, ITGB2-AS1, ITGB3, ITGB3BP, ITGB4, ITGB5, ITGB6, ITGB7, ITGB8, ITGBL1, ITIH1, ITIH4, ITK, ITM2A, ITM2C, ITPK1, ITPKA, ITPKB, ITPKB-IT1, ITPKC,
ITPR1, ITPR2, ITPR3, ITPRID2, ITPRIP, ITPRIPL1, ITPRIPL2, ITSN1, ITSN2, IVD, IVL, IVNS1ABP, IWS1, IZUMO1, IZUMO2, IZUMO4, JADE1, JADE2, JADE3, JAG1, JAGN1, JAK1, JAK2, JAK3, JAKMIP1,
JAKMIP1-DT, JAM2, JAML, JARID2, JARID2-AS1, JAZF1, JCAD, JDP2, JHY, JKAMP, JMJD1C, JMJD1C-AS1, JMJD4, JMJD6, JMJD8, JMY, JOSD1, JOSD2, JPH2, JPH3, JPT1, JPT2, JPX, JRK, JRKL,
JSRP1, JTB, JTB-DT, JTBP1, JUN, JUNB, JUND, JUP, KAAG1, KALRN, KANK1, KANK2, KANK3, KANSL1, KANSL1-AS1, KANSL1L, KANSL3, KANTR, KARS1, KAT14, KAT2A, KAT2B, KAT5, KAT6A, KAT6B,
KAT7, KAT8, KATNA1, KATNAL1, KATNAL2, KATNBL1, KATNBL1P5, KATNIP, KAZALD1, KAZALD1-DT, KAZN, KBTBD11-OT1, KBTBD2, KBTBD3, KBTBD4, KBTBD6, KBTBD6-DT, KBTBD7, KBTBD8, KC877392.1, KCMF1, KCNA10, KCNAB1, KCNAB2, KCNAB3,
KCNB1, KCNB2, KCNC1, KCNC3, KCNC4-DT, KCND1, KCND3, KCNE1, KCNE2, KCNE3, KCNG3, KCNH1, KCNH2, KCNH3, KCNH4, KCNH6, KCNH7, KCNIP1-OT1, KCNIP2, KCNIP2-AS1, KCNIP3, KCNJ11, KCNJ15, KCNJ2, KCNJ2-AS1,
KCNJ4, KCNJ5-AS1, KCNK1, KCNK10, KCNK13, KCNK17, KCNK4, KCNK4-CATSPERZ, KCNK5, KCNK6, KCNK7, KCNMB1, KCNMB3, KCNMB4, KCNN1, KCNN3, KCNN4, KCNQ1, KCNQ1OT1, KCNQ2, KCNQ3, KCNQ4, KCNQ5, KCNRG, KCNS1,
KCNS3, KCNT1, KCP, KCTD1, KCTD10, KCTD11, KCTD12, KCTD13, KCTD14, KCTD15, KCTD16, KCTD17, KCTD18, KCTD19, KCTD2, KCTD20, KCTD21, KCTD21-AS1, KCTD3, KCTD4, KCTD5, KCTD6, KCTD7, KCTD9, KDELR1,
KDELR2, KDELR3, KDM1A, KDM1B, KDM2A, KDM2B, KDM3A, KDM3B, KDM4A, KDM4B, KDM4C, KDM4D, KDM5A, KDM5B, KDM5C, KDM6A, KDM6B, KDM7A, KDM7A-DT, KDM8, KDSR, KDSR-DT, KEAP1, KEL, KF456478.1,
KGD4, KHDC1, KHDC1-AS1, KHDRBS1, KHDRBS2, KHK, KHNYN, KHSRP, KIAA0232, KIAA0319, KIAA0319L, KIAA0513, KIAA0586, KIAA0753, KIAA0930, KIAA1143, KIAA1217, KIAA1328, KIAA1549, KIAA1586, KIAA1614, KIAA1671, KIAA1958, KIAA2012, KIAA2013,
KICS2, KIDINS220, KIF11, KIF13A, KIF13B, KIF14, KIF15, KIF16B, KIF17, KIF18A, KIF18B, KIF19, KIF1A, KIF1B, KIF1C, KIF20B, KIF21A, KIF21B, KIF22, KIF23, KIF23-AS1, KIF26A, KIF26B, KIF27, KIF2A,
KIF2C, KIF3A, KIF3B, KIF4A, KIF5A, KIF5B, KIF6, KIF7, KIF9, KIFAP3, KIFBP, KIFC1, KIFC2, KIFC3, KIN, KIR2DP1, KIR3DX1, KIRREL2, KIRREL3, KISS1R, KITLG, KIZ, KLC1, KLC2, KLC4,
KLF1, KLF10, KLF11, KLF13, KLF14, KLF15, KLF16, KLF2, KLF2-DT, KLF3, KLF4, KLF5, KLF6, KLF7, KLHDC1, KLHDC10, KLHDC2, KLHDC3, KLHDC4, KLHDC7A, KLHDC8A, KLHDC8B, KLHDC9, KLHL11, KLHL12,
KLHL14, KLHL17, KLHL18, KLHL2, KLHL20, KLHL21, KLHL22, KLHL24, KLHL25, KLHL25P1, KLHL26, KLHL27, KLHL28, KLHL29, KLHL32, KLHL35, KLHL36, KLHL4, KLHL42, KLHL5, KLHL6, KLHL6-AS1, KLHL7, KLHL8, KLHL9,
KLK1, KLK10, KLK2, KLK5, KLK8, KLKB1, KLKP1, KLLN, KLRC2, KLRD1, KLRG1, KLRK1, KLRK1-AS1, KMO, KMT2A, KMT2B, KMT2C, KMT2D, KMT2E, KMT5A, KMT5B, KMT5C, KNCN, KNDC1, KNL1,
KNOP1, KNSTRN, KNTC1, KPNA1, KPNA2, KPNA3, KPNA5, KPNA6, KPNA7, KPNB1, KPNB1-DT, KPTN, KRABD2, KRABD3, KRABD4, KRABD5, KRAS, KRCC1, KREMEN1, KREMEN2, KRI1, KRR1, KRT10, KRT10-AS1, KRT13,
KRT15, KRT17, KRT17P6, KRT18, KRT18P12, KRT18P46, KRT18P53, KRT18P60, KRT19, KRT19P2, KRT223P, KRT23, KRT36, KRT5, KRT7, KRT7-AS, KRT8, KRT80, KRT87P, KRT8P12, KRT8P41, KRTAP10-4, KRTAP10-5, KRTAP12-3, KRTAP2-4,
KRTAP21-3, KRTAP3-1, KRTAP5-1, KRTAP5-14P, KRTAP5-5, KRTAP5-AS1, KRTCAP2, KRTCAP3, KRTDAP, KSR1, KSR2, KTI12, KTN1, KTN1-AS1, KXD1, KY, KYAT1, KYAT3, L2HGDH, L3HYPDH, L3MBTL1, L3MBTL2, L3MBTL3, L3MBTL4-AS1, LACTB,
LACTB2, LACTB2-AS1, LAD1, LAG3, LAIR1, LAMA2, LAMA3, LAMA4, LAMA5, LAMA5-AS1, LAMB1, LAMB2, LAMB3, LAMB4, LAMC1, LAMC2, LAMP1, LAMP2, LAMP3, LAMTOR1, LAMTOR2, LAMTOR3, LAMTOR4, LAMTOR5, LAMTOR5-AS1,
LANCL1, LANCL2, LAP3, LAPTM4A, LAPTM4B, LAPTM5, LARGE1, LARGE1-AS1, LARGE2, LARP1, LARP1B, LARP1BP2, LARP4, LARP4B, LARP6, LARP7, LARS1, LARS2, LAS1L, LASP1, LAT, LAT2, LATS1, LATS2, LAX1,
LBH, LBHD1, LBP, LBR, LBX2, LBX2-AS1, LCA5, LCA5L, LCAT, LCIIAR, LCK, LCLAT1, LCMT1, LCMT1-AS1, LCN10, LCN15, LCN2, LCN6, LCOR, LCORL, LCP1, LCP2, LCT-AS1, LCTL, LDAF1,
LDAH, LDB1, LDB3, LDC1P, LDHA, LDHB, LDHD, LDLR, LDLRAD4, LDLRAP1, LEAP2, LEF1, LEF1-AS1, LEFTY1, LEKR1, LEMD1, LEMD2, LEMD3, LENG8, LENG8-AS1, LENG9, LEO1, LEPR, LEPROT, LEPROTL1,
LERFS, LETM1, LETM2, LETMD1, LETR1, LFNG, LGALS1, LGALS12, LGALS2, LGALS3, LGALS3BP, LGALS4, LGALS7, LGALS8, LGALS8-AS1, LGALS9, LGALS9C, LGALSL, LGI4, LGMN, LGR4, LGR4-AS1, LGR5, LGR6, LHFPL1,
LHFPL2, LHFPL5, LHPP, LHX1, LHX2, LHX4, LHX6, LIAS, LIF, LIF-AS2, LIFR, LIG1, LIG3, LIG4, LILRA1, LILRA2, LILRA4, LILRA6, LILRB1, LILRB2, LILRB3, LILRB4, LILRP2, LIMA1, LIMCH1,
LIMD1, LIMD2, LIME1, LIMK1, LIMK2, LIMS1, LIMS1-AS1, LIMS2, LIN28B, LIN28B-AS1, LIN37, LIN52, LIN54, LIN7B, LIN7C, LIN9, LINC-PINT, LINC00028, LINC00051, LINC00052, LINC00112, LINC00158, LINC00174, LINC00184, LINC00216,
LINC00229, LINC00240, LINC00243, LINC00254, LINC00293, LINC00297, LINC00303, LINC00327, LINC00339, LINC00347, LINC00355, LINC00426, LINC00427, LINC00452, LINC00454, LINC00460, LINC00467, LINC00471, LINC00477, LINC00479, LINC00484, LINC00494, LINC00499, LINC00501, LINC00504,
LINC00513, LINC00523, LINC00528, LINC00536, LINC00543, LINC00562, LINC00574, LINC00589, LINC00605, LINC00607, LINC00620, LINC00629, LINC00632, LINC00635, LINC00639, LINC00642, LINC00656, LINC00662, LINC00665, LINC00667, LINC00680, LINC00687, LINC00689, LINC00690, LINC00706,
LINC00707, LINC00839, LINC00847, LINC00853, LINC00856, LINC00863, LINC00869, LINC00877, LINC00881, LINC00885, LINC00886, LINC00898, LINC00901, LINC00908, LINC00910, LINC00921, LINC00922, LINC00926, LINC00933, LINC00937, LINC00941, LINC00954, LINC00957, LINC00958, LINC00964
